Organism: Homo sapiens
Source: ChEA3 tissue library, upper GI
Content: genes co-expressed with the factor in samples of this tissue

Co-expressed genes (300):
RSPH6A, CCNL2P1, RP1-302D9.5, MPPE1P1, CH17-333M13.1, PAICSP5, RP1-138B7.6, AWAT1, TMEM185AP1, CTA-313A17.5, OR2A15P, AQP7P1, RP11-216L13.16, FP325331.1, NANOGP4, CTC-490E21.13, DPPA3P1, RP11-475E11.2, RP11-474L23.3, HMGN1P17, NLRP9, GS1-259H13.7, SULT1C2P2, RP1-93L7.4, KRTAP5-1,
BRWD1P2, RP11-613M5.1, OR1C1, PRPF38AP2, AC255093.2, RP11-187E13.3, MTRNR2L2, PSMC1P8, ENPP7P6, HMGB1P14, RP11-156P1.2, RBMXL2, RP4-620E11.4, TBC1D28, RP11-416N13.1, CTD-2550O8.5, EGLN3P1, HMGB1P44, CICP23, CTB-179I1.3, RP11-731D1.3, OR2AJ1, RP13-128O4.3, C21orf140, AC016292.3,
RP11-20I23.1, OR10AD1, KNOP1P2, SNRPGP4, A3GALT2, RP11-750I4.2, RP11-927P21.8, GCSHP4, CTD-2522B17.8, TRAV18, RPL31P15, RP11-350D23.4, STPG3, IL17REL, TPM3P1, ZKSCAN7P1, CTF2P, TAS2R5, RP11-72K17.1, RP11-359B20.1, RP11-810D13.1, RP11-576N17.3, SAP18P1, RP11-972P1.8, OR13E1P,
NPM1P47, RANP8, CTC-398G3.6, KCNS1, EML2, OR7E117P, RP11-155G15.3, NCSTNP1, PDIA3P2, ASTL, IGHV3-60, BZW1P1, FER1L4, VPS26AP1, THUMPD3P1, RNF138P1, PGAM1P7, HNRNPH1P3, TNRC18P1, IKBKGP1, POU5F1P4, IFITM5, IGKV1D-22, RP11-402J7.2, ASNSP3,
HCG4, RP11-346E8.1, RP11-356C4.6, GTF2A1L, FAM86MP, OR1R1, ENPP7P14, RP11-208G20.3, ASS1P12, BP-2171C21.6, SMTNL1, BRCC3P1, CDCP2, AC003080.4, RP11-351O1.4, FEZF2, PRDX3P4, OR2L6P, AL034550.1, ALG1L15P, MTRNR2L9, PGBD3, AC005033.6, RP11-1236K1.8, KB-226F1.4,
CHAD, PLAC8L1, GABRR2, USF1P1, ZNF33BP1, NBPF12, RNF133, TUBAP4, FERP1, RP11-252I14.2, CST9, HINT2P1, OR52U1P, TRAV12-1, RP11-269G24.7, AC006116.27, RP5-1003J2.4, C4orf17, YBX1P8, RP11-307F22.2, SLC25A2, RP11-400G3.5, CYP2AB1P, RP11-344H11.5, MTND4P14,
SLC4A9, RP11-641C17.3, PHB1P6, GS1-165B14.2, CORO7-PAM16, RP11-73M18.11, RP11-478C6.1, ZNF415P1, AC024067.1, NDUFB4P9, RAB37, RP11-383J24.2, ZAP70, ASAH2B, RP11-49K24.9, IGHV4-55, TOMM20P2, RP11-9E13.4, PHB1P5, GS1-124K5.12, RP11-407N17.3, ADAMTS7P3, KRT17P8, ABCC3, SLC26A9,
RP1-164F3.8, CTHRC1P1, YBX1P4, COPS8P2, RP11-537I16.2, CH507-236L23.2, CH507-338C24.2, CASP12, RP11-549B18.3, KRT16P2, RP11-844P9.4, RP11-537E18.1, RP11-521A24.1, KRT18P31, RCC2P6, IGLV9-49, RP11-379K17.9, TCIRG1, ENTREP2, ATP6V1G1P4, FAM90A20, CTC-432M15.3, DRICH1, RP11-400G3.3, RNPS1P1,
CTD-2299I21.1, AL358113.1, KRT89P, RP3-393E18.3, OSTCP8, RP11-368J21.4, RP5-1041C10.3, SLED1, AC255093.1, UAP1L1, CHCHD4P5, RTEL1P1, RP11-835E18.4, STMN1P1, ZNF137P, RP11-767N6.2, DFFBP1, KLF17P1, RP11-497H16.5, GOLGA2, RP11-174F8.1, DUOX2, SDHAP2, LRIT1, CTC-507E2.2,
MESTP1, OMP, CYP2A7, RP5-1049G16.4, CTD-2571E19.3, CD80, PLA1A, CTB-133G6.1, MST1R, MLPH, TRBV29-1, STUM, TAFA4, MTND5P26, SDCBPP1, RP11-1212A22.1, AC092664.1, RP5-1147A1.2, PSMC1P9, RP11-287D1.3, CD247, DADB-127H9.10, ANO7, PLA2G2F, PKD1P1,
HS3ST2, MTRNR2L13, MS4A12, RP11-1319K7.1, RP11-195E2.2, OTUD7A, SHROOM1, FCGR2C, ACTG1P20, CAPN8, LRP5, KRT12, RP11-472I20.6, WIPI1, RP11-438N5.2, RP11-1415C14.4, KCNN4, CLPS, EPHA6, RP11-613M10.8, AC073850.6, AC005086.3, DNM1P47, RP11-613E4.4, ERN2,
RP11-231C14.6, TAS2R15P, AC109631.1, COQ8A, RP11-314N13.10, PHF5AP1, RP11-172C16.4, MAPK9, AC096921.2, RP11-1113L8.6, TUBBP10, HMGB3P32, CAPN13, DTX2P1, ABCC5, RP11-486B10.4, PPEF2, PLLP, RP13-39P12.2, UBE2CP3, TNFSF8, RP11-193I22.2, NBEAL2, NRSN1, RP11-142I2.1

Transcription factor: EGR3 (early growth response 3)
